microRNA set: Gcnt1
Species: Mus musculus
Database: miEAA, miRTarBase mature

microRNAs (1):
mmu-miR-26a-5p
